Organism: Rattus norvegicus
Source: Gene Ontology annotations
Aspect: biological process
Evidence codes: ISO sequence orthology

Genes annotated directly (3):
- Scrib (scribble planar cell polarity protein): acts upstream of or within, ISO
- Slc4a7 (solute carrier family 4 member 7): acts upstream of or within, ISO
- Bcl2 (BCL2, apoptosis regulator): acts upstream of or within, ISO

GO term: cochlear nucleus development
The process whose specific outcome is the progression of the cochlear nucleus over time, from its formation to the mature structure.
Identifier: GO:0021747
Parent terms: is a neural nucleus development; part of pons development
